Organism: Mus musculus
Source: Gene Ontology annotations
Aspect: biological process
Evidence codes: IDA direct assay; IEA electronic annotation; IMP mutant phenotype; ISO sequence orthology

Genes annotated directly (3):
- Dio1 (deiodinase, iodothyronine, type I): involved in, IDA PMID:32718224; ISO; IEA
- Dio2 (deiodinase, iodothyronine, type II): acts upstream of or within, IMP PMID:11731615 | involved in, ISO
- Dio3 (deiodinase, iodothyronine type III): acts upstream of or within, IMP PMID:16410833; IDA PMID:20203194; IDA PMID:25002520 | involved in, IDA PMID:20203194; IEA; ISO

GO term: thyroid hormone catabolic process
The chemical reactions and pathways resulting in the breakdown of any of the compounds secreted by the thyroid gland, largely thyroxine and triiodothyronine.
Identifier: GO:0042404
Synonyms: thyroid hormone breakdown; thyroid hormone catabolism; thyroid hormone degradation
Parent terms: is a phenol-containing compound catabolic process; is a modified amino acid catabolic process; is a thyroid hormone metabolic process; is a hormone catabolic process
